# axonemal microtubule

Organism: Danio rerio
Source: Gene Ontology annotations
Aspect: cellular component
Evidence codes: IBA biological aspect of ancestor; IDA direct assay; IEA electronic annotation; ISS sequence or structural similarity

A microtubule in the axoneme of a eukaryotic cilium or flagellum; an axoneme contains nine modified doublet microtubules, which may or may not surround a pair of single microtubules.

Genes annotated directly (6):
- efhc2 (EF-hand domain containing 2): is active in, IBA | located in, ISS
- pierce1 (piercer of microtubule wall 1): located in, IEA; ISS
- cep162 (centrosomal protein 162): is active in, IBA | located in, ISS
- ift70 (intraflagellar transport 70): is active in, IBA | located in, IDA PMID:17761526
- nme7 (NME/NM23 family member 7): located in, IEA
- cfap20 (cilia and flagella associated protein 20): is active in, IBA | located in, ISS

Genes annotated directly: located in, ISS (5):
cfap126 cfap161 cfap276 cfap53 cimip2b

Genes annotated directly: is active in, IBA (5):
cfap107, cfap210, efhb, enkur, spag8

Further genes annotated to more specific terms (1):
cfap206

Identifier: GO:0005879
Parent terms: is a cytoplasmic microtubule; part of axoneme
Child terms with annotated genes: A axonemal microtubule (1)
